MP:0000400 abnormal awl hair morphology
Mus musculus, Enrichr library MGI Mammalian Phenotype 2017

Set type: genes associated with a phenotype

Genes (10):
- Acer1 (alkaline ceramidase 1)
- Atp7a (ATPase, copper transporting, alpha polypeptide)
- Brca1 (breast cancer 1, early onset)
- Pkp3 (plakophilin 3)
- Sox2 (SRY (sex determining region Y)-box 2)
- Fgf20 (fibroblast growth factor 20)
- Sox18 (SRY (sex determining region Y)-box 18)
- Edar (ectodysplasin-A receptor)
- Cdkn1a (cyclin dependent kinase inhibitor 1A)
- Corin (corin, serine peptidase)
